# methylarsonate reductase activity

Organism: Bos taurus
Source: Gene Ontology annotations
Aspect: molecular function
Evidence codes: IEA electronic annotation

Catalysis of the reaction: 2 glutathione + H+ + methylarsonate = glutathione disulfide + H2O + methylarsonous acid.

Genes annotated directly (2):
- GSTO2 (glutathione S-transferase omega 2): enables, IEA
- LOC785216 (glutathione S-transferase omega-1): enables, IEA

Identifier: GO:0050610
Parent terms: is a oxidoreductase activity, acting on phosphorus or arsenic in donors, disulfide as acceptor
